CREB1 (part 1 of 4)
Homo sapiens, Harmonizome dataset ENCODE Transcription Factor Targets

cAMP responsive element binding protein 1. This gene encodes a transcription factor that is a member of the leucine zipper family of DNA binding proteins. This protein binds as a homodimer to the cAMP-responsive element, an octameric palindrome. The protein is phosphorylated by several protein kinases, and induces transcription of genes in response to hormonal stimulation of the cAMP pathway. Alternate splicing of this gene results in two transcript variants encoding different isoforms. [provided by RefSeq, Jul 2008] (NCBI Entrez Gene Database, 1385)

Link: http://www.ncbi.nlm.nih.gov/gene/1385
Set type: transcription factor
Association: target gene-transcription factor associations by binding of transcription factor near transcription start site of gene
Measurement: transcription factor DNA-binding by ChIP-seq

Genes (10898):
A1CF, AAAS, AACS, AADAT, AAGAB, AAK1, AAMDC, AAMP, AANAT, AAR2, AARS1, AARS2, AARSD1, AASDH, AASDHPPT, AASS, AATF, ABAT, ABCA1, ABCA10, ABCA11P, ABCA15P, ABCA17P, ABCA2, ABCA3,
ABCA5, ABCA7, ABCA8, ABCB10, ABCB4, ABCB6, ABCB8, ABCB9, ABCC1, ABCC10, ABCC3, ABCC4, ABCC5, ABCD1, ABCD3, ABCD4, ABCE1, ABCF2, ABCF3, ABCG2, ABCG4, ABCG5, ABCG8, ABHD1, ABHD10,
ABHD11, ABHD12, ABHD13, ABHD14A, ABHD14A-ACY1, ABHD14B, ABHD15, ABHD17A, ABHD17B, ABHD17C, ABHD18, ABHD2, ABHD3, ABHD4, ABHD5, ABHD6, ABHD8, ABI1, ABI2, ABI3BP, ABITRAM, ABL1, ABLIM1, ABLIM2, ABLIM3,
ABR, ABRACL, ABRAXAS1, ABRAXAS2, ABT1, ABTB1, ABTB2, ABTB3, ACAA1, ACAA2, ACACA, ACAD10, ACAD11, ACAD8, ACAD9, ACADL, ACADM, ACADS, ACADSB, ACADVL, ACAP2, ACAP3, ACAT1, ACAT2, ACBD3,
ACBD4, ACBD5, ACBD6, ACBD7, ACCS, ACD, ACE, ACER2, ACER3, ACHE, ACIN1, ACLY, ACO1, ACO2, ACOT12, ACOT13, ACOT7, ACOT8, ACOT9, ACOX1, ACOX3, ACP1, ACP2, ACP6, ACRBP,
ACSF2, ACSF3, ACSL1, ACSL3, ACSL4, ACSM4, ACSS1, ACSS2, ACTA2, ACTB, ACTC1, ACTG1, ACTL6A, ACTL6B, ACTMAP, ACTN1, ACTN3, ACTN4, ACTR10, ACTR1A, ACTR1B, ACTR2, ACTR3, ACTR3B, ACTR5,
ACTR6, ACTR8, ACTRT3, ACVR1, ACVR1B, ACVR1C, ACVR2A, ACVR2B, ACY1, ACYP1, ACYP2, ADA, ADAM10, ADAM15, ADAM17, ADAM19, ADAM22, ADAM23, ADAM8, ADAM9, ADAMTS10, ADAMTS17, ADAMTS3, ADAMTS5, ADAMTS6,
ADAMTS7, ADAMTSL2, ADAMTSL3, ADAMTSL4, ADAMTSL5, ADAP1, ADAP2, ADAR, ADARB1, ADARB2, ADAT1, ADAT2, ADAT3, ADCK1, ADCK2, ADCK5, ADCY1, ADCY3, ADCY4, ADCY5, ADCY6, ADCY8, ADCY9, ADD1, ADD2,
ADD3, ADGB, ADGRA2, ADGRB2, ADGRB3, ADGRF3, ADGRF4, ADGRG2, ADGRG3, ADGRG6, ADGRL1, ADGRL2, ADGRV1, ADH5, ADHFE1, ADI1, ADIPOR1, ADIPOR2, ADIRF, ADISSP, ADK, ADM, ADNP, ADNP2, ADO,
ADORA1, ADORA2A, ADORA2B, ADPGK, ADPRH, ADPRM, ADPRS, ADRA1A, ADRA1B, ADRA1D, ADRA2A, ADRA2B, ADRA2C, ADRB1, ADRB2, ADRB3, ADRM1, ADSL, ADSS1, ADSS2, AEBP2, AEN, AFAP1, AFAP1L1, AFAP1L2,
AFDN, AFDN-DT, AFF1, AFF3, AFF4, AFG1L, AFG2A, AFG2B, AFG3L1P, AFG3L2, AFMID, AFTPH, AGA, AGAP1, AGAP11, AGAP3, AGBL2, AGBL3, AGBL5, AGFG1, AGFG2, AGGF1, AGK, AGL, AGO1,
AGO2, AGO3, AGO4, AGPAT1, AGPAT2, AGPAT3, AGPAT4, AGPAT5, AGPS, AGRN, AGTPBP1, AGTR1, AGTRAP, AHCTF1, AHCY, AHCYL1, AHCYL2, AHDC1, AHI1, AHI1-DT, AHNAK, AHNAK2, AHR, AHSA1, AHSA2P,
AICDA, AIDA, AIF1L, AIFM1, AIFM2, AIG1, AIM2, AIMP1, AIMP2, AIP, AIRIM, AJAP1, AJM1, AJUBA, AK1, AK2, AK3, AK5, AK7, AK8, AK9, AKAP1, AKAP10, AKAP11, AKAP12,
AKAP13, AKAP17A, AKAP3, AKAP5, AKAP7, AKAP8, AKAP8L, AKAP9, AKIP1, AKIRIN1, AKIRIN2, AKR1A1, AKR1B1, AKR1B10, AKR1B15, AKR1E2, AKR7A2, AKT1, AKT1S1, AKT2, AKTIP, ALAD, ALCAM, ALDH16A1, ALDH18A1,
ALDH1A2, ALDH1A3, ALDH1B1, ALDH1L1, ALDH1L2, ALDH2, ALDH3A1, ALDH3A2, ALDH3B1, ALDH4A1, ALDH5A1, ALDH6A1, ALDH7A1, ALDH9A1, ALDOA, ALDOC, ALG1, ALG10, ALG10B, ALG11, ALG12, ALG13, ALG14, ALG2, ALG3,
ALG5, ALG6, ALG8, ALG9, ALKBH1, ALKBH2, ALKBH3, ALKBH4, ALKBH5, ALKBH6, ALKBH7, ALKBH8, ALMS1, ALOX15P1, ALOX5AP, ALOXE3, ALPL, ALS2, ALS2CL, ALX1, ALX4, ALYREF, AMACR, AMD1, AMDHD1,
AMDHD2, AMER1, AMER3, AMFR, AMH, AMIGO2, AMIGO3, AMMECR1L, AMN1, AMOT, AMOTL1, AMOTL2, AMPD2, AMT, AMZ1, AMZ2, AMZ2P1, ANAPC1, ANAPC10, ANAPC11, ANAPC13, ANAPC15, ANAPC16, ANAPC2, ANAPC4,
ANAPC5, ANAPC7, ANG, ANGEL1, ANGEL2, ANGPTL2, ANGPTL4, ANGPTL5, ANK2, ANKAR, ANKDD1A, ANKEF1, ANKFY1, ANKH, ANKHD1, ANKHD1-EIF4EBP3, ANKIB1, ANKK1, ANKLE1, ANKLE2, ANKMY2, ANKRA2, ANKRD1, ANKRD10, ANKRD11,
ANKRD12, ANKRD13A, ANKRD13B, ANKRD13C, ANKRD13C-DT, ANKRD13D, ANKRD16, ANKRD17, ANKRD18A, ANKRD18DP, ANKRD2, ANKRD24, ANKRD26, ANKRD27, ANKRD28, ANKRD29, ANKRD30BL, ANKRD31, ANKRD33B, ANKRD34A, ANKRD34B, ANKRD34C, ANKRD35, ANKRD36, ANKRD37,
ANKRD39, ANKRD40, ANKRD42, ANKRD44, ANKRD46, ANKRD49, ANKRD50, ANKRD52, ANKRD53, ANKRD54, ANKRD6, ANKRD9, ANKS1A, ANKS1B, ANKS3, ANKS4B, ANKS6, ANKZF1, ANLN, ANO1, ANO10, ANO3, ANO6, ANO8, ANP32A,
ANP32B, ANP32E, ANPEP, ANTKMT, ANTXR1, ANTXR2, ANXA11, ANXA2, ANXA2R, ANXA4, ANXA5, ANXA6, ANXA7, AOPEP, AOX1, AP1AR, AP1B1, AP1G1, AP1G2, AP1M1, AP1S1, AP1S2, AP1S3, AP2A1, AP2A2,
AP2B1, AP2M1, AP2S1, AP3B1, AP3B2, AP3D1, AP3M1, AP3M2, AP3S1, AP3S2, AP4B1, AP4E1, AP4M1, AP4S1, AP5M1, AP5S1, AP5Z1, APAF1, APBA1, APBA3, APBB1, APBB2, APBB3, APC, APC2,
APCDD1, APEH, APEX1, APEX2, APH1A, APH1B, API5, APIP, APLF, APLP1, APLP2, APMAP, APOA1, APOA5, APOBEC3B, APOBR, APOC1, APOC1P1, APOC2, APOE, APOL2, APOL6, APOLD1, APOM, APOO,
APOOL, APP, APPBP2, APPL1, APPL2, APRT, APTX, AQP11, AQP3, AQR, AR, ARAF, ARAP1, ARAP3, ARB2A, ARC, ARCN1, AREL1, ARF1, ARF3, ARF4, ARF5, ARF6, ARFGAP1, ARFGAP2,
ARFGAP3, ARFGEF1, ARFGEF2, ARFGEF3, ARFIP1, ARFIP2, ARFRP1, ARG2, ARGLU1, ARHGAP1, ARHGAP10, ARHGAP11B, ARHGAP12, ARHGAP15, ARHGAP17, ARHGAP18, ARHGAP19, ARHGAP19-SLIT1, ARHGAP20, ARHGAP21, ARHGAP22, ARHGAP23, ARHGAP24, ARHGAP26, ARHGAP27,
ARHGAP27P1, ARHGAP29, ARHGAP30, ARHGAP31, ARHGAP33, ARHGAP42, ARHGAP44, ARHGAP45, ARHGAP5, ARHGAP5-AS1, ARHGDIA, ARHGDIB, ARHGEF1, ARHGEF10, ARHGEF11, ARHGEF12, ARHGEF16, ARHGEF17, ARHGEF18, ARHGEF2, ARHGEF25, ARHGEF26, ARHGEF26-AS1, ARHGEF28, ARHGEF3,
ARHGEF37, ARHGEF39, ARID1A, ARID1B, ARID2, ARID3A, ARID3B, ARID4A, ARID4B, ARID5A, ARID5B, ARIH1, ARIH2, ARIH2OS, ARK2N, ARL1, ARL13B, ARL14EP, ARL15, ARL16, ARL2, ARL2-SNX15, ARL2BP, ARL3, ARL4A,
ARL4C, ARL4D, ARL5A, ARL5B, ARL5C, ARL6, ARL6IP1, ARL6IP4, ARL6IP5, ARL6IP6, ARL8A, ARL8B, ARMC1, ARMC10, ARMC2, ARMC5, ARMC6, ARMC7, ARMC8, ARMC9, ARMCX1, ARMCX2, ARMCX3, ARMCX5, ARMCX5-GPRASP2,
ARMCX6, ARMH1, ARMH3, ARMH4, ARNT, ARNT2, ARPC1A, ARPC1B, ARPC2, ARPC3, ARPC4, ARPC4-TTLL3, ARPC5, ARPC5L, ARPIN, ARPIN-AP3S2, ARPP19, ARRB1, ARRB2, ARRDC1, ARRDC1-AS1, ARRDC2, ARRDC3, ARRDC4, ARSA,
ARSB, ARSD, ARSG, ARSI, ARSJ, ARSK, ARTN, ARV1, ARVCF, ARX, AS3MT, ASAH1, ASAH2B, ASAP1, ASAP2, ASAP3, ASB1, ASB13, ASB16-AS1, ASB2, ASB3, ASB6, ASB7, ASB8, ASB9,
ASCC1, ASCC2, ASCC3, ASCL1, ASCL2, ASF1A, ASF1B, ASGR1, ASH1L, ASH2L, ASIC1, ASIC4, ASL, ASNS, ASNSD1, ASPA, ASPH, ASPHD1, ASPHD2, ASPM, ASPNAT, ASPSCR1, ASRGL1, ASS1, ASTE1,
ASXL1, ASXL2, ASXL3, ATAD1, ATAD2, ATAD2B, ATAD3A, ATAD3B, ATAD5, ATCAY, ATE1, ATF1, ATF2, ATF3, ATF4, ATF5, ATF6, ATF6B, ATF7, ATF7IP, ATF7IP2, ATG10, ATG101, ATG12, ATG13,
ATG14, ATG16L1, ATG16L2, ATG2A, ATG2B, ATG3, ATG4A, ATG4B, ATG4C, ATG4D, ATG5, ATG7, ATG9A, ATIC, ATL1, ATL2, ATL3, ATM, ATMIN, ATN1, ATOH1, ATOH7, ATOH8, ATOSA, ATOSB,
ATOX1, ATP10D, ATP11A, ATP11B, ATP13A1, ATP13A2, ATP1A1, ATP1A1-AS1, ATP1A3, ATP1B1, ATP1B3, ATP2A1, ATP2A2, ATP2A3, ATP2C1, ATP5F1A, ATP5F1B, ATP5F1C, ATP5F1D, ATP5F1E, ATP5IF1, ATP5MC1, ATP5MC2, ATP5MC3, ATP5ME,
ATP5MF, ATP5MF-PTCD1, ATP5MG, ATP5MJ, ATP5PD, ATP5PF, ATP5PO, ATP6AP1, ATP6AP2, ATP6V0A1, ATP6V0A2, ATP6V0B, ATP6V0C, ATP6V0D1, ATP6V0E1, ATP6V0E2, ATP6V1A, ATP6V1B2, ATP6V1C1, ATP6V1D, ATP6V1E1, ATP6V1F, ATP6V1G1, ATP6V1G2, ATP6V1H,
ATP7A, ATP7B, ATP8A1, ATP8B1, ATP8B2, ATP8B3, ATP9A, ATP9B, ATPAF1, ATPAF2, ATR, ATRAID, ATRIP, ATRN, ATRX, ATXN1, ATXN10, ATXN1L, ATXN2, ATXN2L, ATXN3, ATXN7, ATXN7L1, ATXN7L2, ATXN7L3,
ATXN7L3B, AUH, AUNIP, AUP1, AURKA, AURKAIP1, AURKB, AURKC, AUTS2, AVEN, AVL9, AVPI1, AXDND1, AXIN1, AXIN2, AXL, AZI2, AZIN1, B2M, B3GALNT2, B3GALT4, B3GALT6, B3GAT2, B3GAT3, B3GLCT,
B3GNT1, B3GNT2, B3GNT3, B3GNT4, B3GNT5, B3GNT7, B3GNT9, B4GALNT1, B4GALNT3, B4GALNT4, B4GALT1, B4GALT3, B4GALT4, B4GALT5, B4GALT6, B4GALT7, B9D1, B9D2, BABAM1, BABAM2, BACC1, BACE1, BACE2, BACH2, BAD,
BAG1, BAG2, BAG3, BAG4, BAG5, BAHCC1, BAHD1, BAIAP2, BAIAP2L1, BAIAP2L2, BAK1, BAMBI, BANF1, BANP, BAP1, BARD1, BARHL1, BARHL2, BARX1, BASP1, BASP1-AS1, BATF3, BAX, BAZ1A, BAZ1B,
BAZ2A, BAZ2B, BBC3, BBIP1, BBLN, BBOF1, BBS1, BBS10, BBS12, BBS2, BBS4, BBS5, BBS7, BBS9, BBX, BCAP29, BCAP31, BCAR3, BCAS2, BCAS3, BCAS4, BCAT1, BCAT2, BCCIP, BCDIN3D,
BCKDHA, BCKDHB, BCKDK, BCL10, BCL11A, BCL11B, BCL2, BCL2A1, BCL2L1, BCL2L11, BCL2L12, BCL2L13, BCL2L2, BCL2L2-PABPN1, BCL3, BCL6, BCL6B, BCL7A, BCL7B, BCL7C, BCL9, BCL9L, BCLAF1, BCOR, BCR,
BCRP2, BCS1L, BDKRB2, BDNF, BDNF-AS, BDP1, BECN1, BEND3, BEND4, BEND5, BEND6, BEST1, BEST4, BET1, BET1L, BEX1, BEX2, BEX3, BEX4, BEX5, BFAR, BHLHE40, BHLHE41, BICC1, BICD1,
BICD2, BICDL1, BICDL3P, BICRA, BIK, BIN1, BIN3, BIRC2, BIRC3, BIRC5, BIRC6, BIRC7, BIVM, BKGD, BLCAP, BLK, BLM, BLMH, BLOC1S1, BLOC1S1-RDH5, BLOC1S2, BLOC1S3, BLOC1S4, BLOC1S5, BLOC1S5-TXNDC5,
BLOC1S6, BLTP2, BLVRA, BLVRB, BLZF1, BMAL1, BMAL2, BMERB1, BMF, BMI1, BMP1, BMP2K, BMP4, BMP6, BMP8A, BMP8B, BMPER, BMPR1A, BMPR1B, BMPR2, BMS1, BMS1P4, BNC2, BNIP1, BNIP2,
BNIP3, BNIP3L, BOD1, BOD1L1, BOK, BOK-AS1, BOLA1, BOLA3, BOLA3-DT, BOLL, BOP1, BORA, BORCS5, BORCS6, BORCS7, BORCS7-ASMT, BORCS8, BORCS8-MEF2B, BPGM, BPHL, BPNT1, BPNT2, BPTF, BRAF, BRAP,
BRAT1, BRCA1, BRCA2, BRCC3, BRD1, BRD10, BRD3, BRD3OS, BRD7, BRD8, BRD9, BRF1, BRF2, BRI3, BRI3BP, BRINP2, BRIP1, BRIX1, BRK1, BRME1, BRMS1, BRMS1L, BROX, BRPF1, BRPF3,
BRSK1, BRSK2, BRWD1, BRWD1-AS1, BRWD3, BSCL2, BSDC1, BSG, BSN, BSN-DT, BSX, BTAF1, BTBD1, BTBD10, BTBD17, BTBD19, BTBD3, BTBD6, BTBD7, BTBD8, BTBD9, BTD, BTF3, BTF3L4, BTG1,
BTG2, BTG3, BTN1A1, BTN2A1, BTN2A2, BTN2A3P, BTN3A1, BTN3A2, BTN3A3, BTRC, BUB1, BUB1B, BUB3, BUD13, BUD31, BYSL, BZW1, BZW2, C10orf67, C10orf88, C10orf95, C11orf24, C11ORF48, C11orf58, C11orf65,
C11orf68, C11orf71, C11orf87, C11orf91, C11orf96, C12orf42, C12orf43, C12orf56, C12orf57, C12orf60, C12orf75, C14orf119, C14orf132, C14orf93, C15orf40, C15orf61, C15orf62, C16orf46, C16orf86, C16orf95, C17orf100, C17orf107, C17orf58, C17orf75, C18ORF21,
C18orf32, C18orf54, C19orf12, C19orf25, C19orf33, C19orf44, C19orf47, C19orf48P, C19orf53, C19orf73, C1D, C1GALT1, C1GALT1C1, C1orf115, C1orf116, C1orf122, C1orf159, C1orf162, C1orf174, C1orf198, C1orf21, C1orf216, C1orf220, C1orf35, C1orf50,
C1orf52, C1orf53, C1orf56, C1orf74, C1orf94, C1QBP, C1QL1, C1QL2, C1QL4, C1QTNF1, C1R, C1RL, C1RL-AS1, C1S, C20orf144, C20orf203, C20orf96, C21orf58, C21orf91, C22orf23, C22orf39, C22orf46P, C2CD2L, C2CD3, C2CD4A,
C2CD4B, C2CD5, C2orf15, C2orf42, C2orf68, C2orf69, C2orf72, C2orf76, C3, C3orf18, C3orf38, C3orf52, C3orf62, C3orf80, C4orf33, C4orf36, C4orf46, C5, C5AR1, C5AR2, C5orf15, C5orf22, C5orf24, C5orf34, C5orf58,
C5orf63, C6orf120, C6orf141, C6orf52, C6orf62, C6orf89, C7orf25, C7orf57, C8G, C8orf33, C8orf34, C8orf44, C8orf44-SGK3, C8orf58, C8orf76, C8orf82, C9orf163, C9orf40, C9orf43, C9orf50, C9orf72, C9orf78, C9orf85, CA11, CA12,
CA13, CA2, CA4, CA5B, CA5BP1, CA8, CA9, CAAP1, CAB39, CAB39L, CABCOCO1, CABIN1, CABLES1, CABLES2, CABP1, CABYR, CACFD1, CACHD1, CACNA1D, CACNA1G, CACNA1H, CACNA1S, CACNA2D1, CACNB1, CACNB2,
CACNB3, CACNG6, CACNG7, CACTIN, CACTIN-AS1, CACUL1, CACYBP, CAD, CADM1, CADM2, CADM4, CAGE1, CAHM, CALB1, CALB2, CALCA, CALCB, CALCOCO1, CALCOCO2, CALCRL, CALD1, CALM1, CALM2, CALM3, CALR,
CALR3, CALU, CALY, CAMK1, CAMK1D, CAMK2D, CAMK2G, CAMK2N1, CAMK2N2, CAMK4, CAMKK1, CAMKK2, CAMKMT, CAMLG, CAMSAP1, CAMSAP2, CAMSAP3, CAMTA1, CAMTA2, CAND1, CANT1, CANX, CAP1, CAP2, CAPG,
CAPN1, CAPN10, CAPN15, CAPN2, CAPN5, CAPN7, CAPNS1, CAPRIN1, CAPRIN2, CAPS2, CAPZA1, CAPZA2, CAPZB, CARD10, CARD16, CARD19, CARD8, CARD8-AS1, CARF, CARHSP1, CARINH, CARM1, CARMIL1, CARNMT1, CARS1,
CARS2, CARTPT, CASC15, CASC2, CASC3, CASD1, CASK, CASKIN2, CASP10, CASP2, CASP3, CASP6, CASP7, CASP8, CASP8AP2, CASP9, CASS4, CAST, CASTOR1, CASTOR3P, CASZ1, CAT, CATIP, CATSPER2P1, CATSPERD,
CATSPERE, CATSPERG, CAV1, CAV2, CAVIN1, CAVIN2, CAVIN3, CBFA2T2, CBFA2T3, CBFB, CBL, CBLB, CBLL1, CBLN1, CBLN3, CBR1, CBR3, CBR4, CBS, CBX1, CBX2, CBX3, CBX3P2, CBX4, CBX5,
CBX6, CBX7, CBX8, CBY1, CBY2, CC2D1A, CC2D1B, CC2D2B, CCAR1, CCAR2, CCBE1, CCDC102A, CCDC102B, CCDC106, CCDC107, CCDC110, CCDC112, CCDC117, CCDC12, CCDC121, CCDC122, CCDC124, CCDC126, CCDC127, CCDC13,
CCDC134, CCDC137, CCDC138, CCDC14, CCDC142, CCDC144A, CCDC144BP, CCDC144CP, CCDC146, CCDC148, CCDC15, CCDC150, CCDC157, CCDC159, CCDC163, CCDC167, CCDC169, CCDC169-SOHLH2, CCDC171, CCDC174, CCDC175, CCDC18, CCDC180, CCDC183, CCDC184,
CCDC186, CCDC191, CCDC22, CCDC24, CCDC25, CCDC28A, CCDC28B, CCDC32, CCDC34, CCDC38, CCDC40, CCDC42, CCDC43, CCDC47, CCDC50, CCDC51, CCDC57, CCDC59, CCDC6, CCDC61, CCDC62, CCDC63, CCDC66, CCDC68, CCDC69,
CCDC7, CCDC71, CCDC71L, CCDC77, CCDC78, CCDC8, CCDC80, CCDC82, CCDC83, CCDC85A, CCDC85B, CCDC85C, CCDC86, CCDC87, CCDC88A, CCDC88C, CCDC9, CCDC90B, CCDC92, CCDC93, CCDC97, CCDC9B, CCER1, CCKBR, CCL1,
CCL22, CCL27, CCL3, CCL4, CCM2, CCN1, CCN2, CCNA1, CCNA2, CCNB1, CCNB1IP1, CCNB2, CCNC, CCND1, CCND2, CCND3, CCNDBP1, CCNE1, CCNE2, CCNF, CCNG1, CCNG2, CCNH, CCNI, CCNI2,
CCNJ, CCNJL, CCNK, CCNL1, CCNL2, CCNO, CCNP, CCNQ, CCNT1, CCNT2, CCNYL1, CCP110, CCPG1, CCR10, CCRL2, CCS, CCSAP, CCSER2, CCT2, CCT3, CCT4, CCT6A, CCT6A2P, CCT6A3P, CCT6B,
CCT7, CCT8, CCZ1, CCZ1B, CD109, CD151, CD160, CD164, CD1D, CD24, CD248, CD274, CD28, CD2AP, CD2BP2, CD300LG, CD302, CD320, CD44, CD46, CD47, CD53, CD55, CD58, CD59,
CD63, CD68, CD69, CD70, CD72, CD74, CD81, CD82, CD83, CD86, CD8A, CD9, CD99L2, CD99P1, CDA, CDADC1, CDAN1, CDC123, CDC14A, CDC14B, CDC16, CDC20, CDC20B, CDC23, CDC25A,
CDC25B, CDC25C, CDC26, CDC27, CDC34, CDC37, CDC37L1, CDC40, CDC42, CDC42BPA, CDC42BPB, CDC42BPG, CDC42EP1, CDC42EP2, CDC42EP3, CDC42EP4, CDC42EP5, CDC42SE1, CDC42SE2, CDC45, CDC5L, CDC6, CDC7, CDC73, CDCA2,
CDCA3, CDCA4, CDCA5, CDCA7, CDCA7L, CDCA8, CDH1, CDH15, CDH17, CDH2, CDH22, CDH23, CDH24, CDH4, CDH7, CDH8, CDHR1, CDHR2, CDIN1, CDIP1, CDIPT, CDK1, CDK10, CDK11A, CDK11B,
CDK12, CDK13, CDK14, CDK16, CDK17, CDK19, CDK2, CDK20, CDK2AP1, CDK2AP2, CDK4, CDK5, CDK5R1, CDK5R2, CDK5RAP1, CDK5RAP2, CDK5RAP3, CDK6, CDK7, CDK8, CDK9, CDKAL1, CDKL1, CDKL2, CDKL3,
CDKL4, CDKL5, CDKN1B, CDKN1C, CDKN2A, CDKN2AIP, CDKN2B, CDKN2B-AS1, CDKN2C, CDKN2D, CDKN3, CDNF, CDO1, CDON, CDPF1, CDR2, CDR2L, CDS1, CDS2, CDT1, CDV3, CDX2, CEACAM5, CEBPA, CEBPB,
CEBPD, CEBPE, CEBPG, CEBPZ, CELF1, CELF3, CELF6, CELSR3, CEMIP, CEMP1, CENATAC, CEND1, CENPA, CENPB, CENPBD1P, CENPC, CENPE, CENPF, CENPH, CENPI, CENPK, CENPL, CENPM, CENPN, CENPO,
CENPP, CENPQ, CENPS, CENPS-CORT, CENPT, CENPU, CENPV, CENPW, CEP104, CEP112, CEP120, CEP126, CEP131, CEP135, CEP15, CEP152, CEP162, CEP164, CEP170, CEP170B, CEP19, CEP192, CEP20, CEP250, CEP290,
CEP295, CEP350, CEP41, CEP43, CEP44, CEP55, CEP57, CEP57L1, CEP63, CEP68, CEP70, CEP72, CEP76, CEP78, CEP83, CEP85, CEP89, CEP95, CEP97, CEPT1, CERCAM, CERK, CERKL, CERS1, CERS2,
CERS4, CERS5, CERS6, CERT1, CES2, CETN2, CETN3, CETN4P, CFAP100, CFAP119, CFAP161, CFAP184, CFAP20, CFAP206, CFAP20DC, CFAP210, CFAP221, CFAP263, CFAP276, CFAP298, CFAP300, CFAP36, CFAP410, CFAP418, CFAP43,
CFAP46, CFAP52, CFAP53, CFAP57, CFAP58, CFAP61, CFAP65, CFAP68, CFAP69, CFAP70, CFAP95, CFAP97, CFAP97D1, CFD, CFDP1, CFL1, CFL1P1, CFL2, CFLAR, CFTR, CGA, CGAS, CGB1, CGB2, CGB7,
CGB8, CGGBP1, CGN, CGNL1, CGREF1, CGRRF1, CH25H, CHAC1, CHAC2, CHAF1A, CHAF1B, CHAMP1, CHCHD1, CHCHD10, CHCHD2, CHCHD3, CHCHD4, CHCHD5, CHCHD6, CHCHD7, CHCT1, CHD1, CHD1L, CHD2, CHD4,
CHD5, CHD6, CHD7, CHD8, CHD9, CHDH, CHEK1, CHEK2, CHERP, CHFR, CHGA, CHGB, CHIC1, CHIC2, CHKA, CHKB, CHKB-CPT1B, CHLSN, CHM, CHMP1A, CHMP1B, CHMP2A, CHMP2B, CHMP3, CHMP4A,
CHMP4B, CHMP5, CHMP6, CHN1, CHN2, CHORDC1, CHP1, CHPF, CHPF2, CHPT1, CHRAC1, CHRD, CHRM1, CHRNA5, CHRNA7, CHRNB1, CHRNB2, CHRNB4, CHRND, CHRNE, CHST10, CHST11, CHST12, CHST14, CHST15,
CHST2, CHST3, CHST7, CHSY1, CHSY3, CHTF18, CHTF8, CHTOP, CHUK, CHURC1, CHURC1-FNTB, CIAO1, CIAO2A, CIAO2B, CIAO3, CIAPIN1, CIART, CIB1, CIB2, CIC, CIDEC, CIDECP1, CIITA, CILK1, CIMAP1A,
CIMAP1B, CIMAP1C, CIMIP2C, CIMIP5, CIMIP6, CINP, CIP2A, CIPC, CIRBP, CIRBP-AS1, CIRSR, CISD1, CISD2, CISD3, CISH, CIT, CITED1, CITED2, CITED4, CIZ1, CKAP2, CKAP2L, CKAP4, CKAP5, CKB,
CKLF, CKLF-CMTM1, CKS1B, CKS2, CLASP1, CLASP2, CLASRP, CLBA1, CLCC1, CLCF1, CLCN2, CLCN3, CLCN4, CLCN5, CLCN6, CLCN7, CLDN1, CLDN11, CLDN12, CLDN23, CLDN3, CLDN4, CLDN6, CLDN7, CLDND1,
CLDND2, CLEC11A, CLEC16A, CLEC17A, CLEC2D, CLECL1, CLGN, CLHC1, CLIC3, CLIC4, CLINT1, CLIP1, CLIP4, CLK1, CLK2, CLK4, CLMB, CLMN, CLN3, CLN5, CLN6, CLN8, CLNS1A, CLOCK, CLP1,
CLPB, CLPP, CLPTM1, CLPTM1L, CLPX, CLSPN, CLSTN1, CLSTN2, CLSTN3, CLTA, CLTB, CLTC, CLTCL1, CLU, CLUH, CLUHP3, CLUL1, CLVS1, CLXN, CLYBL, CMAS, CMC1, CMC2, CMC4, CMIP,
CMPK1, CMPK2, CMSS1, CMTM3, CMTM4, CMTM6, CMTM7, CMTM8, CMTR1, CMTR2, CNBP, CNDP2, CNEP1R1, CNIH1, CNIH4, CNKSR2, CNKSR3, CNMD, CNN1, CNN2, CNN3, CNNM1, CNNM2, CNNM3, CNNM4,
CNOT1, CNOT10, CNOT11, CNOT2, CNOT3, CNOT4, CNOT6, CNOT6L, CNOT7, CNOT8, CNOT9, CNP, CNPPD1, CNPY2, CNPY3, CNPY4, CNST, CNTD1, CNTFR, CNTLN, CNTN1, CNTROB, COA1, COA3, COA4,
COA5, COA6, COA7, COA8, COASY, COBL, COBLL1, COCH, COG1, COG2, COG3, COG4, COG5, COG6, COG7, COG8, COIL, COL13A1, COL14A1, COL18A1, COL1A1, COL24A1, COL26A1, COL27A1, COL4A3,
COL4A4, COL4A5, COL4A6, COL5A1, COL6A4P1, COL6A5, COL7A1, COL9A2, COLCA1, COLGALT1, COMMD1, COMMD10, COMMD2, COMMD3, COMMD3-BMI1, COMMD4, COMMD5, COMMD6, COMMD7, COMMD8, COMMD9, COMP, COMT, COMTD1, COP1,
COPA, COPB1, COPB2, COPE, COPG1, COPG2, COPRS, COPS2, COPS3, COPS4, COPS5, COPS6, COPS7A, COPS7B, COPS8, COPS9, COPZ1, COPZ2, COQ10A, COQ10B, COQ2, COQ3, COQ4, COQ5, COQ6,
COQ7, COQ8A, COQ8B, COQ9, CORIN, CORO1A, CORO1B, CORO1C, CORO2A, CORO2B, CORO6, CORO7, CORO7-PAM16, COTL1, COX10, COX11, COX14, COX15, COX16, COX17, COX18, COX19, COX20, COX4I1, COX5A,
COX5B, COX6A1, COX6B1, COX6C, COX7A2, COX7A2L, COX7B, COX7C, COX8A, COXFA4, COXFA4L2, COXFA4L3, CP, CPAP, CPB2, CPD, CPE, CPEB1, CPEB2, CPEB3, CPEB4, CPED1, CPLANE1, CPLANE2, CPLX1,
CPLX2, CPNE1, CPNE3, CPNE4, CPNE5, CPNE7, CPNE8, CPOX, CPPED1, CPQ, CPS1, CPSF1, CPSF2, CPSF3, CPSF4, CPSF6, CPSF7, CPT1A, CPT2, CPTP, CPVL, CR1L, CR2, CRABP1, CRABP2,
CRACR2A, CRACR2B, CRADD, CRAMP1, CRAT, CRB2, CRBN, CRCP, CREB1, CREB3, CREB3L2, CREB3L4, CREBBP, CREBL2, CREBRF, CREBZF, CREG1, CREG2, CRELD1, CRELD2, CREM, CRH, CRIM1, CRIP1, CRIP2,
CRIPT, CRISP2, CRISPLD1, CRISPLD2, CRK, CRKL, CRLF3, CRLS1, CRMP1, CRNDE, CROT, CRPPA, CRTAC1, CRTAP, CRTC1, CRTC2, CRTC3, CRY1, CRY2, CRYBB2P1, CRYBG1, CRYL1, CRYM, CRYZ, CRYZL1,
CS, CSAD, CSAG1, CSDE1, CSE1L, CSF3, CSGALNACT2, CSK, CSKMT, CSMD2, CSMD3, CSNK1A1, CSNK1D, CSNK1E, CSNK1G1, CSNK1G2, CSNK1G3, CSNK2A1, CSNK2A2, CSPP1, CSRNP1, CSRNP2, CSRP1, CSRP2, CST3,
CST9, CSTB, CSTF1, CSTF2, CSTF2T, CSTF3, CSTPP1, CT62, CTAGE7P, CTBP1, CTBP1-DT, CTBP2, CTBS, CTC1, CTCF, CTDNEP1, CTDP1, CTDSP1, CTDSP2, CTDSPL, CTDSPL2, CTF1, CTH, CTIF, CTNNA1,
CTNNAL1, CTNNB1, CTNNBIP1, CTNNBL1, CTNND1, CTNS, CTPS1, CTR9, CTSA, CTSB, CTSC, CTSD, CTSF, CTSH, CTSL, CTSL3P, CTSO, CTSS, CTSV, CTSZ, CTTN, CTTNBP2, CTTNBP2NL, CTU1, CTU2,
CTXN1, CUEDC1, CUEDC2, CUL1, CUL2, CUL3, CUL4A, CUL4B, CUL5, CUL7, CUL9, CUTA, CUTC, CUX1, CUX2, CUZD1, CWC15, CWC22, CWC25, CWC27, CWF19L1, CWF19L2, CXADR, CXCL12, CXCL16,
CXCL2, CXCL3, CXCL8, CXCR3, CXorf38, CXorf58, CXXC1, CXXC5, CYB561, CYB561A3, CYB561D1, CYB561D2, CYB5A, CYB5B, CYB5D1, CYB5D2, CYB5R1, CYB5R2, CYB5R3, CYB5R4, CYB5R5, CYBA, CYBC1, CYBRD1, CYC1,
CYCS, CYFIP1, CYFIP2, CYLD, CYP11A1, CYP1B1, CYP20A1, CYP24A1, CYP26A1, CYP26C1, CYP27B1, CYP2R1, CYP2S1, CYP2U1, CYP39A1, CYP46A1, CYP4F12, CYP4F3, CYP4V2, CYP51A1, CYREN, CYRIB, CYS1, CYSRT1, CYSTM1,
CYTH1, CYTH2, CYTH3, CZIB, D2HGDH, DAAM1, DAAM2, DAB2, DACT1, DACT3, DAD1, DAG1, DAGLA, DAGLB, DALRD3, DANCR, DAP, DAP3, DAPK1, DAPK2, DAPK3, DAPP1, DARS1, DARS2, DAZAP1,
DAZAP2, DBF4, DBF4B, DBI, DBIL5P, DBN1, DBNDD1, DBNL, DBP, DBR1, DBT, DCAF10, DCAF11, DCAF12, DCAF12L2, DCAF13, DCAF15, DCAF16, DCAF17, DCAF4, DCAF5, DCAF6, DCAF7, DCAF8, DCAKD,
DCBLD1, DCBLD2, DCDC1, DCHS2, DCK, DCLK2, DCLRE1A, DCLRE1B, DCLRE1C, DCP1A, DCP1B, DCP2, DCPH1, DCPS, DCTD, DCTN1, DCTN2, DCTN3, DCTN4, DCTN5, DCTN6, DCTPP1, DCUN1D1, DCUN1D2, DCUN1D3,
DCUN1D4, DCUN1D5, DCXR, DDA1, DDAH1, DDAH2, DDB1, DDB2, DDHD1, DDHD2, DDI2, DDIAS, DDIT3, DDIT4, DDOST, DDRGK1, DDX1, DDX10, DDX11, DDX11L2, DDX17, DDX18, DDX19A, DDX19B, DDX20,
DDX21, DDX23, DDX24, DDX25, DDX27, DDX28, DDX31, DDX39A, DDX39B, DDX3X, DDX3Y, DDX41, DDX42, DDX43, DDX46, DDX47, DDX49, DDX5, DDX50, DDX51, DDX52, DDX53, DDX54, DDX55, DDX56,
DDX59, DDX6, DDX60, DDX60L, DEAF1, DECR1, DECR2, DEDD, DEDD2, DEF8, DEGS1, DEGS2, DEK, DELE1, DEMA1, DENND10, DENND10P1, DENND1A, DENND1B, DENND2B, DENND2C, DENND3, DENND4A, DENND4B, DENND5A,
DENND5B, DENND6A, DENND6B, DENR, DEPDC1, DEPDC1B, DEPDC4, DEPDC5, DEPDC7, DEPTOR, DERA, DERL1, DERL2, DERL3, DES, DESI1, DESI2, DET1, DEXI, DFFA, DFFB, DGAT1, DGAT2, DGCR2, DGCR6,
DGCR6L, DGCR8, DGKA, DGKD, DGKE, DGKH, DGKK, DGKZ, DGLUCY, DGUOK, DHCR24, DHCR7, DHDDS, DHDH, DHFR, DHFR2, DHODH, DHPS, DHRS1, DHRS11, DHRS12, DHRS13, DHRS2, DHRS3, DHRS4,
DHRS4-AS1, DHRS7, DHRS7B, DHRSX, DHTKD1, DHX15, DHX29, DHX30, DHX33, DHX34, DHX35, DHX36, DHX37, DHX38, DHX40, DHX57, DHX8, DHX9, DIABLO, DIAPH1, DIAPH2, DIAPH3, DICER1, DICER1-AS1, DIDO1,
DIMT1, DIP2A, DIP2B, DIP2C, DIP2C-AS1, DIPK1A, DIPK2A, DIRAS1, DIRAS2, DIRC3, DIS3, DIS3L, DIS3L2, DISC1, DISP1, DISP2, DISP3, DIXDC1, DKC1, DKFZP434A062, DKFZP434J0226, DKK1, DKK3, DKKL1, DLAT
